Compound: PD088681
Species: Homo sapiens
Database: Probes & Drugs

Targets (4):
- TYMS (thymidylate synthetase): biochemical pActivity 7.38
- FOLA: biochemical pActivity 4.68
- THYA: biochemical pActivity 6.57
- DHFR (dihydrofolate reductase): biochemical pActivity 5.68
